regulation of cellular response to testosterone stimulus
Macaca mulatta, Gene Ontology annotations

Any process that modulates the frequency, rate or extent of cellular response to testosterone stimulus.

Identifier: GO:2000654
Parent terms: is a regulation of response to stimulus; is a regulation of cellular process
Regulates: regulates cellular response to testosterone stimulus
Child terms with annotated genes: negative regulation of cellular response to testosterone stimulus (1)
Aspect: biological process
Evidence codes: IEA electronic annotation

Genes annotated directly (1):
- SLC39A9 (solute carrier family 39 member 9): involved in, IEA

Further genes annotated to more specific terms (1):
SIRT1
